# Phosphatidylinositol Phosphate Metabolism

Organism: Homo sapiens
Source: SMPDB, Enrichment Map gene sets

Genes (22):
AMBRA1 BECN1 CDIPT EGFR ERBB2 FIG4 INPP4B INPP5D INPP5E PI4KA PIK3C2A PIK3C3 PIK3CD PIK3R1 PIK3R4 PIKFYVE PIP4K2A PIP5K1A PLCB1 PTEN SYNJ1 VAC14

Identifier: SMP0000463
